refractive
Homo sapiens, Harmonizome dataset GeneRIF Biological Term Annotations

Set type: biological term
Association: gene-biological term associations from literature-supported statements describing functions of genes
Measurement: association by literature curation

Genes (10):
- MET (MET proto-oncogene, receptor tyrosine kinase)
- GRM6 (glutamate metabotropic receptor 6)
- RBFOX1 (RNA binding fox-1 homolog 1)
- RASGRF1 (Ras protein specific guanine nucleotide releasing factor 1)
- PAX6 (paired box 6)
- SOX2 (SRY-box transcription factor 2)
- THBS1 (thrombospondin 1)
- MFRP (membrane frizzled-related protein)
- GJD2 (gap junction protein delta 2)
- ACTC1 (actin alpha cardiac muscle 1)
